Organism: Aspergillus nidulans FGSC A4
Source: Gene Ontology annotations
Aspect: molecular function
Evidence codes: IBA biological aspect of ancestor

Genes annotated directly (1):
- ANIA_06681 (splicing factor u2af large subunit): enables, IBA

Further genes annotated to more specific terms (4):
ANIA_00767 ANIA_02147 ANIA_10966 LSM3

GO term: poly-pyrimidine tract binding
Binding to a stretch of pyrimidines (cytosine or uracil) in an RNA molecule.
Identifier: GO:0008187
Parent terms: is a single-stranded RNA binding
Child terms with annotated genes: poly(U) RNA binding (4)
